Organism: Rattus norvegicus
Source: Gene Ontology annotations
Aspect: molecular function
Evidence codes: IPI physical interaction

Genes annotated directly (1):
- Scgb1a1 (secretoglobin family 1A member 1): enables, IPI with 2,2',5,5'-tetrachloro-4,4'-bis(methylsulfonyl)biphenyl PMID:7583672

GO term: polychlorinated biphenyl binding
Binding to a polychlorinated biphenyl (PCB), a biphenyl compound containing between 2 and 10 chlorine atoms attached to the two benzene rings.
Identifier: GO:0097160
Synonyms: PCB binding; polychlorobiphenyl binding
Parent terms: is a binding
